# cyclodextrin metabolic process

Organism: Rattus norvegicus
Source: Gene Ontology annotations
Aspect: biological process
Evidence codes: ISO sequence orthology

The chemical reactions and pathways involving a cyclodextrin.

Genes annotated directly (1):
- Npc1 (NPC intracellular cholesterol transporter 1): acts upstream of or within, ISO

Identifier: GO:2000900
Synonyms: cyclodextrin metabolism
Parent terms: is a oligosaccharide metabolic process; is a glucan metabolic process
